# early-onset progressive encephalopathy-hearing loss-pons hypoplasia-brain atrophy syndrome

Organism: Homo sapiens
Source: GenCC gene-disease validity submissions

Genes (1):
- TRAPPC12 (trafficking protein particle complex subunit 12): limited (autosomal recessive, Ambry Genetics); strong (autosomal recessive, Labcorp Genetics (formerly Invitae)) PMID:28777934; strong (autosomal recessive, G2P) PMID:28777934; strong (autosomal recessive, PanelApp Australia) PMID:28777934 PMID:32369837; 1 more

Identifier: MONDO:0044696
